Organism: Rattus norvegicus
Source: miEAA, GO Annotations indirect mature

microRNAs (1):
rno-miR-193b-3p

microRNA set: stem cell factor receptor activity (GO:0005020)
